# FMN reductase [NAD(P)H] activity

Organism: Saccharomyces cerevisiae S288C
Source: Gene Ontology annotations
Aspect: molecular function
Evidence codes: IEA electronic annotation

Catalysis of the reaction: FMNH2 + NAD(P)+ = FMN + NAD(P)H + H+. This reaction can utilize NADH and NADPH with similar reaction rates.

Genes annotated directly (1):
- LOT6 (flavin-dependent quinone reductase): enables, IEA

Further genes annotated to more specific terms (1):
ARO2

Identifier: GO:0008752
Synonyms: NAD(P)H dehydrogenase (FMN) activity
Parent terms: is a oxidoreductase activity, acting on the CH-NH group of donors, NAD or NADP as acceptor
Child terms with annotated genes: FMN reductase (NADPH) activity (2); FMN reductase (NADH) activity (1)
